Organism: Mus musculus
Source: CellMarker 2.0
Tissue: Spleen
Condition: normal

Marker genes (3):
- Prdm1 (PR domain containing 1, with ZNF domain): experiment (PMID 30638736)
- Tbx21 (T-box 21): experiment (PMID 30638736)
- Bcl6 (B cell leukemia/lymphoma 6): experiment (PMID 30638736)

Cell type: T helper cell, Spleen
Papers: The Emergence and Functional Fitness of Memory CD4 + T Cells Require the Transcription Factor Thpok. Immunity 2019 (PMID 30638736)
